GO term: positive regulation of cell-cell adhesion
Species: Gallus gallus
Database: Gene Ontology annotations
Description: Any process that activates or increases the rate or extent of cell adhesion to another cell.
Identifier: GO:0022409
Synonyms: up regulation of cell-cell adhesion; up-regulation of cell-cell adhesion; upregulation of cell-cell adhesion
Parent terms: is a regulation of cell-cell adhesion; is a positive regulation of cell adhesion
Regulates: positively regulates cell-cell adhesion
Child terms with annotated genes: positive regulation of cell-cell adhesion mediated by integrin (4); positive regulation of homotypic cell-cell adhesion (6); positive regulation of heterotypic cell-cell adhesion (7); positive regulation of leukocyte cell-cell adhesion (90); positive regulation of homophilic cell adhesion (1); positive regulation of cell-cell adhesion mediated by cadherin (3)
Aspect: biological process
Evidence codes: IBA biological aspect of ancestor; IEA electronic annotation

Genes annotated directly (1):
- CD47 (CD47 molecule): involved in, IEA; IBA

Genes annotated directly: involved in, IEA (6):
- MAGI1 (membrane associated guanylate kinase, WW and PDZ domain containing 1)
- PKP1 (plakophilin 1)
- FUT7 (fucosyltransferase 7)
- PKP3 (plakophilin 3)
- MEGF10 (multiple EGF like domains 10)
- YWHAG (tyrosine 3-monooxygenase/tryptophan 5-monooxygenase activation protein gamma)

Further genes annotated to more specific terms (103):
A0A8V0X9R3 A0A8V0XY91 A0A8V0YNK0 ABL1 ADAM19 AMBRA1 ANXA1 B2M BCL6 BLB1 BLB2 BMP7 BRD2 CARD11 CAV1 CD276 CD28 CD3E CD5 CD81 CHST2 CTNNB1 DENND6A DMA DMB1
DMB2 DOCK8 DUSP10 EMILIN2 EP300 EPHA4 ETS1 FADD FBXO38 FGA FGB FGG FGL1B FUT4 GATA3 GCNT1 GLI3 HAS2 HHLA2 HSPD1 HSPH1 ICOS IGF1 IGF2 IGFBP2
IHH IL12A IL12B IL15 IL2RA IL6ST JAK1 JAK2 KLHL22 LCK LOC101748987 LOC107050724 MHCY2B1 MHCY2B2 MHCY2B7 MMRN1 NCK1 NCKAP1L NFAT5 NFKBIZ NR4A3 OPA1 P23068 PCASP1 PCK1
PDPN PIEZO1 PIK3R6 PODXL PPP1R36 PRKCQ PRKCZ PTPN22 PTPN23 PTPRC PTPRU RAG1 RARA RASAL3 RASGRP1 RHOH RUNX3 SHH SKAP1 SOX12 ST3GAL4 TFRC THY1 TNFSF11 TRAF6
TYK2 ZBTB7B ZMIZ1
